ventricular zone neuroblast division
Mus musculus, Gene Ontology annotations

The proliferation of neuroblasts in the ventricular zone of the cerebral cortex. The neuronal progenitors of these cells will migrate radially.

Identifier: GO:0021847
Synonyms: neuroblast division in ventricular zone
Parent terms: is a forebrain ventricular zone progenitor cell division; is a forebrain neuroblast division
Aspect: biological process
Evidence codes: IBA biological aspect of ancestor; IMP mutant phenotype

Genes annotated directly (3):
- Dct (dopachrome tautomerase): acts upstream of or within, IMP PMID:16857183 | involved in, IBA
- Fgfr1 (fibroblast growth factor receptor 1): involved in, IMP PMID:20410112
- Fgfr2 (fibroblast growth factor receptor 2): involved in, IMP PMID:20410112
